Compound: Aredia
Species: Homo sapiens
Database: DSigDB
Evidence: approved drug, PubChem bioassay activity

Targets (1):
- FDPS (farnesyl diphosphate synthase)
